Relations of Homo sapiens IFITM1 in curated interaction databases, through Pathway Commons

IFITM1 interacts with AARS1 (BioGRID) [PMID 34709727]; ABHD16A (BIND/IntAct/BioGRID/HPRD) [PMID 14667819]; ABLIM1 (BioGRID) [PMID 34709727]; ACBD3 (BioGRID) [PMID 34709727]; ACTB (BioGRID) [PMID 34709727]; ACTBL2 (BioGRID) [PMID 34709727]; ACTN1 (BioGRID) [PMID 34709727]; ACTN4 (BioGRID) [PMID 34709727]; ACTR2 (BioGRID) [PMID 34709727]; ACTR3 (BioGRID) [PMID 34709727]; ADAMTS1 (BioGRID) [PMID 34709727]; AGFG1 (BioGRID) [PMID 34709727]; AGK (BioGRID) [PMID 34709727]; AHSG (BioGRID) [PMID 34709727]; AIF1L (BioGRID) [PMID 34709727]; AIMP1 (BioGRID) [PMID 34709727]; AP1G1 (BioGRID) [PMID 34709727]; AP2A1 (BioGRID) [PMID 34709727]; AP2A2 (BioGRID) [PMID 34709727]; AP2B1 (BioGRID) [PMID 34709727]; AP2M1 (BioGRID) [PMID 34709727]; AP2S1 (BioGRID) [PMID 34709727]; AP4M1 (BioGRID) [PMID 34709727]; APBB1 (BioGRID) [PMID 34709727]; APBB2 (BioGRID) [PMID 34709727].
IFITM1 interacts with APOB (BioGRID) [PMID 34709727]; APP (BioGRID) [PMID 34709727]; APPL1 (BioGRID) [PMID 34709727]; APPL2 (BioGRID) [PMID 34709727]; APRT (BioGRID) [PMID 34709727]; ARFGEF3 (BioGRID) [PMID 34709727]; ARHGAP1 (BioGRID) [PMID 34709727]; ARL13B (BioGRID) [PMID 34709727]; ARPC3 (BioGRID) [PMID 34709727]; ARPC4 (BioGRID) [PMID 34709727]; ATIC (BioGRID) [PMID 34709727]; ATP6V1A (BioGRID) [PMID 34709727]; ATP6V1B2 (BioGRID) [PMID 34709727]; ATP6V1D (BioGRID) [PMID 34709727]; ATP6V1E1 (BioGRID) [PMID 34709727]; ATPAF2 (BioGRID) [PMID 34709727]; B3GALT6 (BioGRID) [PMID 34709727]; BAG2 (BioGRID) [PMID 34709727]; BAIAP2L1 (BioGRID) [PMID 34709727]; BANF1 (BioGRID) [PMID 34709727]; BCAS3 (BioGRID) [PMID 34709727]; BCAS4 (BioGRID) [PMID 34709727]; BLOC1S1 (BioGRID) [PMID 34709727]; BORCS5 (BioGRID) [PMID 34709727]; BORCS6 (BioGRID) [PMID 34709727].
IFITM1 interacts with BORCS7 (BioGRID) [PMID 34709727]; C9orf72 (BioGRID) [PMID 34709727]; CALM1 (BioGRID) [PMID 34709727]; CALM2 (BioGRID) [PMID 34709727]; CALM3 (BioGRID) [PMID 34709727]; CALR (BioGRID) [PMID 34709727]; CALU (BioGRID) [PMID 34709727]; CAMLG (BioGRID) [PMID 34709727]; CBR1 (BioGRID) [PMID 34709727]; CC2D1A (BioGRID) [PMID 34709727]; CD19 (BioGRID/HPRD) [PMID 1383329]; CD81 (BioGRID/HPRD) [PMID 1383329, 2398277, 9597125]; CDCA3 (BioGRID) [PMID 34709727]; CHMP2B (BioGRID) [PMID 34709727]; CHMP4B (BioGRID) [PMID 34709727]; CLCN7 (BioGRID) [PMID 34709727]; CLTA (BioGRID) [PMID 34709727]; CLTC (BioGRID) [PMID 34709727]; CNBP (BioGRID) [PMID 34709727]; CNP (BioGRID) [PMID 34709727]; CORO1C (BioGRID) [PMID 34709727]; CPD (BioGRID) [PMID 34709727]; CR2 (BioGRID/HPRD) [PMID 1383329]; CRKL (BioGRID) [PMID 34709727]; CSNK1A1 (BioGRID) [PMID 34709727].
IFITM1 interacts with CUL2 (BioGRID) [PMID 34709727]; DDX39B (BioGRID) [PMID 34709727]; DIP2A (BioGRID) [PMID 34709727]; DLAT (BioGRID) [PMID 34709727]; DNAJC5B (BioGRID) [PMID 33961781]; DSC2 (BioGRID) [PMID 34709727]; DSC3 (BioGRID) [PMID 34709727]; DVL1 (BioGRID) [PMID 34709727]; DYNLRB1 (BioGRID) [PMID 34709727]; E2F4 (BioGRID) [PMID 35253629]; EEA1 (BioGRID) [PMID 34709727]; EFHD1 (BioGRID) [PMID 34709727]; EHBP1 (BioGRID) [PMID 34709727]; EIF2S1 (BioGRID) [PMID 34709727]; EIF2S3 (BioGRID) [PMID 34709727]; EPHA7 (BioGRID) [PMID 34709727]; EPN1 (BioGRID) [PMID 34709727]; EPPK1 (BioGRID) [PMID 34709727]; ERLIN2 (BioGRID) [PMID 34709727]; EXOC4 (BioGRID) [PMID 34709727]; FAM135A (BioGRID) [PMID 34709727]; FAR1 (BioGRID) [PMID 34709727]; FGFR2 (BioGRID) [PMID 34709727]; FKBP15 (BioGRID) [PMID 34709727]; FLOT2 (BioGRID) [PMID 34709727].
IFITM1 interacts with FMC1 (BioGRID) [PMID 34709727]; FMR1 (BioGRID) [PMID 34709727]; FSD1 (BioGRID) [PMID 34709727]; FUNDC2 (BioGRID) [PMID 33961781]; FXR2 (BioGRID) [PMID 34709727]; FYCO1 (BioGRID) [PMID 34709727]; FYN (BioGRID) [PMID 34709727]; GCC2 (BioGRID) [PMID 34709727]; GFOD1 (BioGRID) [PMID 34709727]; GFOD2 (BioGRID) [PMID 34709727]; GGA3 (BioGRID) [PMID 34709727]; GLO1 (BioGRID) [PMID 34709727]; GNAI3 (BioGRID) [PMID 34709727]; GNAS (BioGRID) [PMID 34709727]; GNAZ (BioGRID) [PMID 33961781]; GNB1 (BioGRID) [PMID 34709727]; GNB2 (BioGRID) [PMID 34709727]; GNG12 (BioGRID) [PMID 34709727]; GOLGA3 (BioGRID) [PMID 34709727]; GOLGA4 (BioGRID) [PMID 34709727]; GOLGB1 (BioGRID) [PMID 34709727]; GOPC (BioGRID) [PMID 34709727]; GORASP2 (BioGRID) [PMID 34709727]; GPI (BioGRID) [PMID 34709727]; GPRC5C (BioGRID) [PMID 34709727].
IFITM1 interacts with GRIPAP1 (BioGRID) [PMID 34709727]; GRWD1 (BioGRID) [PMID 34709727]; HADHA (BioGRID) [PMID 34709727]; HADHB (BioGRID) [PMID 34709727]; HGS (BioGRID) [PMID 34709727]; HIRA (BioGRID) [PMID 28981850]; HLA-A (BioGRID) [PMID 34709727]; HLA-C (BioGRID) [PMID 34709727]; HS2ST1 (BioGRID) [PMID 34709727]; HSD17B12 (BioGRID) [PMID 34709727]; IFITM3 (BioGRID) [PMID 33961781]; IGF2R (BioGRID) [PMID 34709727]; IMMT (BioGRID) [PMID 34709727]; ITCH (BioGRID) [PMID 34709727]; ITM2C (BioGRID) [PMID 34709727]; KARS1 (BioGRID) [PMID 34709727]; KCMF1 (BioGRID) [PMID 34709727]; KIAA0319L (BioGRID) [PMID 34709727]; KIF16B (BioGRID) [PMID 34709727]; KIF1A (BioGRID) [PMID 34709727]; KIF23 (BioGRID) [PMID 34709727]; KRTCAP2 (BioGRID) [PMID 33961781]; LAMTOR1 (BioGRID) [PMID 34709727]; LAMTOR2 (BioGRID) [PMID 34709727]; LAMTOR3 (BioGRID) [PMID 34709727].
IFITM1 interacts with LAMTOR4 (BioGRID) [PMID 34709727]; LAMTOR5 (BioGRID) [PMID 34709727]; LANCL1 (BioGRID) [PMID 34709727]; LIG3 (BioGRID) [PMID 34709727]; LMNB2 (BioGRID) [PMID 34709727]; LNPEP (BioGRID) [PMID 34709727]; LONP1 (BioGRID) [PMID 34709727]; LPAR2 (BioGRID) [PMID 33961781]; LRBA (BioGRID) [PMID 34709727]; LRP2 (BioGRID) [PMID 34709727]; LRRC57 (BioGRID) [PMID 34709727]; LTBP1 (BioGRID) [PMID 33961781]; MAGED2 (BioGRID) [PMID 34709727]; MB21D2 (BioGRID) [PMID 34709727]; MEP1B (IntAct) [PMID 27180358]; MIOS (BioGRID) [PMID 34709727]; MRPL11 (BioGRID) [PMID 34709727]; MSH3 (BioGRID) [PMID 34709727]; MTMR6 (BioGRID) [PMID 34709727]; MTMR9 (BioGRID) [PMID 34709727]; MYH10 (BioGRID) [PMID 34709727]; MYH9 (BioGRID) [PMID 34709727]; MYO1B (BioGRID) [PMID 34709727]; MYO1C (BioGRID) [PMID 34709727]; MYO1D (BioGRID) [PMID 34709727].
IFITM1 interacts with MYO6 (BioGRID) [PMID 34709727]; NAPA (BioGRID) [PMID 34709727]; NBEA (BioGRID) [PMID 34709727]; NBR1 (BioGRID) [PMID 34709727]; NCAM1 (BioGRID) [PMID 33961781]; NCOA7 (BioGRID) [PMID 34709727]; NDUFA4 (BioGRID) [PMID 34709727]; NHERF1 (BioGRID) [PMID 34709727]; NIBAN1 (BioGRID) [PMID 34709727]; NIPSNAP2 (BioGRID) [PMID 34709727]; NOC2L (BioGRID) [PMID 34709727]; NTPCR (BioGRID) [PMID 34709727]; OCRL (BioGRID) [PMID 34709727]; OSBPL10 (BioGRID) [PMID 34709727]; OSBPL11 (BioGRID) [PMID 34709727]; OSBPL9 (BioGRID) [PMID 34709727]; OSTM1 (BioGRID) [PMID 34709727]; P4HA1 (BioGRID) [PMID 34709727]; PCDH10 (BioGRID) [PMID 33961781]; PCDH19 (BioGRID) [PMID 34709727]; PCDH7 (BioGRID) [PMID 34709727]; PCDHB3 (BioGRID) [PMID 33961781]; PDCD6IP (BioGRID) [PMID 34709727]; PDHA1 (BioGRID) [PMID 34709727]; PDHX (BioGRID) [PMID 34709727].
IFITM1 interacts with PDIA4 (BioGRID) [PMID 34709727]; PDXDC1 (BioGRID) [PMID 34709727]; PDZD8 (BioGRID) [PMID 34709727]; PELP1 (BioGRID) [PMID 34709727]; PFKL (BioGRID) [PMID 34709727]; PFKP (BioGRID) [PMID 34709727]; PGRMC1 (BioGRID) [PMID 34709727]; PI4K2A (BioGRID) [PMID 34709727]; PICALM (BioGRID) [PMID 34709727]; PIGH (BioGRID) [PMID 33961781]; PIK3R4 (BioGRID) [PMID 34709727]; PIP4P1 (BioGRID) [PMID 34709727]; PLD3 (BioGRID) [PMID 34709727]; PLEKHM2 (BioGRID) [PMID 34709727]; PODXL (BioGRID) [PMID 34709727]; PPA1 (BioGRID) [PMID 34709727]; PPP1R21 (BioGRID) [PMID 34709727]; PPP1R9B (BioGRID) [PMID 34709727]; PROM1 (IntAct) [PMID 23084749]; PRRT2 (BioGRID) [PMID 33961781]; PSMD13 (BioGRID) [PMID 34709727]; PSMD4 (BioGRID) [PMID 34709727]; PSME1 (BioGRID) [PMID 33961781]; PSTPIP2 (BioGRID) [PMID 34709727]; PTGES3 (BioGRID) [PMID 34709727].
IFITM1 interacts with PTPN23 (BioGRID) [PMID 34709727]; PTPRF (BioGRID) [PMID 34709727]; PTPRJ (BioGRID) [PMID 34709727]; PTTG1IP (BioGRID) [PMID 34709727]; RAB11A (BioGRID) [PMID 34709727]; RAB11FIP1 (BioGRID) [PMID 34709727]; RAB11FIP5 (BioGRID) [PMID 34709727]; RAB18 (BioGRID) [PMID 34709727]; RAB7A (BioGRID) [PMID 34709727]; RAB8A (BioGRID) [PMID 34709727]; RAB9A (BioGRID) [PMID 34709727]; RABEP1 (BioGRID) [PMID 34709727]; RACGAP1 (BioGRID) [PMID 34709727]; RALGAPA1 (BioGRID) [PMID 34709727]; RBM14 (BioGRID) [PMID 34709727]; RBSN (BioGRID) [PMID 34709727]; RPA1 (BioGRID) [PMID 34709727]; RPA2 (BioGRID) [PMID 34709727]; RPA3 (BioGRID) [PMID 34709727]; RRAGA (BioGRID) [PMID 34709727]; RRAGC (BioGRID) [PMID 33961781, 34709727]; RTN4 (BioGRID) [PMID 34709727]; RUFY1 (BioGRID) [PMID 34709727]; SAR1A (BioGRID) [PMID 34709727]; SCAMP1 (BioGRID) [PMID 34709727].
IFITM1 interacts with SCAMP2 (BioGRID) [PMID 34709727]; SDCBP (BioGRID) [PMID 34709727]; SEC16A (BioGRID) [PMID 34709727]; SEC23A (BioGRID) [PMID 34709727]; SEC23B (BioGRID) [PMID 34709727]; SEC23IP (BioGRID) [PMID 34709727]; SEC24A (BioGRID) [PMID 34709727]; SEC24B (BioGRID) [PMID 34709727]; SEC24D (BioGRID) [PMID 34709727]; SEC31A (BioGRID) [PMID 34709727]; SLC25A1 (BioGRID) [PMID 34709727]; SLC25A11 (BioGRID) [PMID 34709727]; SLC25A13 (BioGRID) [PMID 34709727]; SLC35A4 (BioGRID) [PMID 34709727]; SLC38A9 (BioGRID) [PMID 33961781]; SLC43A3 (BioGRID) [PMID 33961781]; SLC7A5 (BioGRID) [PMID 34709727]; SLIT2 (BioGRID) [PMID 34709727]; SMAP2 (BioGRID) [PMID 34709727]; SMCR8 (BioGRID) [PMID 34709727]; SNAPIN (BioGRID) [PMID 34709727]; SNX11 (BioGRID) [PMID 34709727]; SNX12 (BioGRID) [PMID 34709727]; SNX3 (BioGRID) [PMID 34709727]; SPART (BioGRID) [PMID 34709727].
IFITM1 interacts with SPINT2 (BioGRID) [PMID 34709727]; SPPL2B (BioGRID) [PMID 33961781]; SPTB (BioGRID) [PMID 34709727]; SPTBN2 (BioGRID) [PMID 34709727]; SQSTM1 (BioGRID) [PMID 34709727]; SRC (BioGRID) [PMID 34709727]; SRP9 (BioGRID) [PMID 34709727]; STAM (BioGRID) [PMID 34709727]; STAM2 (BioGRID) [PMID 34709727]; STAMBP (BioGRID) [PMID 34709727]; STEAP3 (BioGRID) [PMID 34709727]; STK11IP (BioGRID) [PMID 34709727]; STX12 (BioGRID) [PMID 34709727]; STX7 (BioGRID) [PMID 34709727]; STX8 (BioGRID) [PMID 34709727]; STXBP5 (BioGRID) [PMID 34709727]; SYAP1 (BioGRID) [PMID 34709727]; SYT11 (BioGRID) [PMID 34709727]; TFAM (BioGRID) [PMID 34709727]; TFG (BioGRID) [PMID 34709727]; TFRC (BioGRID) [PMID 34709727]; TJAP1 (BioGRID) [PMID 34709727]; TMEM106B (BioGRID) [PMID 33545068]; TMEM170A (BioGRID) [PMID 33961781]; TMEM245 (BioGRID) [PMID 33961781].
IFITM1 interacts with TMEM59 (BioGRID) [PMID 34709727]; TMEM68 (BioGRID) [PMID 34709727]; TMEM87A (BioGRID) [PMID 34709727]; TMOD3 (BioGRID) [PMID 34709727]; TMX1 (BioGRID) [PMID 34709727]; TNFRSF10B (BioGRID) [PMID 34709727]; TOLLIP (BioGRID) [PMID 34709727]; TOM1 (BioGRID) [PMID 34709727]; TOM1L2 (BioGRID) [PMID 34709727]; TOMM22 (BioGRID) [PMID 34709727]; TOP2A (BioGRID) [PMID 34709727]; TP53 (BioGRID) [PMID 34709727]; TPM4 (BioGRID) [PMID 34709727]; TRAPPC3 (BioGRID) [PMID 34709727]; TRAPPC4 (BioGRID) [PMID 34709727]; TRAPPC6B (BioGRID) [PMID 34709727]; TRAPPC8 (BioGRID) [PMID 34709727]; TRAPPC9 (BioGRID) [PMID 34709727]; TRIP11 (BioGRID) [PMID 34709727]; TRMT1L (BioGRID) [PMID 34709727]; TSG101 (BioGRID) [PMID 34709727]; TUBB2B (BioGRID) [PMID 34709727]; TWF1 (BioGRID) [PMID 34709727]; TXNDC5 (BioGRID) [PMID 34709727]; UBR4 (BioGRID) [PMID 34709727].
IFITM1 interacts with UCHL1 (BioGRID) [PMID 34709727]; USP8 (BioGRID) [PMID 34709727]; VAC14 (BioGRID) [PMID 34709727]; VAMP2 (BioGRID) [PMID 34709727]; VAMP7 (BioGRID) [PMID 34709727]; VAMP8 (BioGRID) [PMID 34709727]; VDAC1 (BioGRID) [PMID 34709727]; VDAC2 (BioGRID) [PMID 34709727]; VIPR1 (BioGRID) [PMID 33961781]; VPS16 (BioGRID) [PMID 34709727]; VPS33A (BioGRID) [PMID 34709727]; VPS45 (BioGRID) [PMID 34709727]; WASH3P (BioGRID) [PMID 34709727]; WASH6P (BioGRID) [PMID 34709727]; WASHC2A (BioGRID) [PMID 34709727]; WASHC2C (BioGRID) [PMID 34709727]; WASHC3 (BioGRID) [PMID 34709727]; WASHC4 (BioGRID) [PMID 34709727]; WASHC5 (BioGRID) [PMID 34709727]; WDR1 (BioGRID) [PMID 34709727]; WDR11 (BioGRID) [PMID 34709727]; WDR41 (BioGRID) [PMID 34709727]; YARS1 (BioGRID) [PMID 34709727]; YES1 (BioGRID) [PMID 34709727]; YKT6 (BioGRID) [PMID 34709727].
IFITM1 interacts with YTHDF1 (BioGRID) [PMID 34709727]; YTHDF2 (BioGRID) [PMID 34709727]; YTHDF3 (BioGRID) [PMID 34709727]; ZC3HAV1 (BioGRID) [PMID 34709727]; ZDHHC20 (BioGRID) [PMID 34709727]; ZFYVE16 (BioGRID) [PMID 34709727]; ZFYVE9 (BioGRID) [PMID 34709727].